Disease: spermatogenic failure 27
Species: Xenopus tropicalis
Database: Alliance of Genome Resources disease annotations
Description: A spermatogenic failure characterized by multiple morphologic abnormalities of the sperm flagella, loss of the central pair of microtubules, loss of the inner dynein arms, and peripheral doublet disorganization of the flagella that has material basis in homozygous or compound heterozygous mutation in AK7 on chromosome 14q32.2.
Identifier: DOID:0111928
Synonyms: AK7-RELATED CONDITION; SPGF27
Parent terms: is a autosomal recessive disease; is a spermatogenic failure
Evidence codes: IEA electronic annotation

Associated genes (1):
- ak7 (adenylate kinase 7): implicated via orthology, IEA based on AK7 (Hsa)
